Disease: Bannayan-Riley-Ruvalcaba syndrome
Species: Homo sapiens
Database: Orphanet rare diseases and associated genes
Description: A rare developmental defect during embryogenesis characterized by hamartomatous intestinal polyposis, lipomas, macrocephaly and genital lentiginosis.
Identifier: ORPHA:109
Parent terms: is a PTEN hamartoma tumor syndrome; is a Overgrowth syndrome; is a Multiple congenital anomalies/dysmorphic syndrome-intellectual disability; is a Intestinal polyposis syndrome; is a Genetic multiple congenital anomalies/dysmorphic syndrome-intellectual disability; is a Genetic intestinal polyposis; is a Syndromic combined vascular malformation

Associated genes (1):
- PTEN (phosphatase and tensin homolog): disease-causing germline mutation(s), PMID:20301661
